Organism: Homo sapiens
Source: GeneSigDB
Tissue: Breast
Study organism: Human
Platform: affy_U133A
Source paper: PMID 19014521, TableS6c1

Genes (63):
ESPL1, GTSE1, NEO1, CDK1, PTTG1, RAD51AP1, FOXM1, DLGAP5, AURKB, MCM10, ZWINT, RRM2, NUSAP1, HJURP, CCNE2, KIF11, H2AZ1, CDKN3, CCNB1, KIF20A, KIF4A, KIF15, KIF18B, CDCA3, CENPA,
KPNA2, KIF2C, RACGAP1, CDC20, MYBL2, MKI67, ECT2, CENPF, CCNB2, NCAPG, PBK, PCLAF, TOP2A, CDC45, PLK1, AURKA, PCNA, BUB1B, BUB1, MAD2L1, EXO1, MELK, ASPM, BIRC5, TACC3,
DTL, TRIP13, CCNA2, PRC1, NCAPH, CENPU, ASF1B, TTK, CDCA8, TPX2, CEP55, UBE2C, NEK2

Signature: Breast_Reyal08_72genes
Additional file 6 An Excel file containing a figure showing the log-rank test P value on the Chin?Loi training set for each pairwise combination of the module classifiers; 72-proliferation genes
